Set: PMC5331692-13045 2017 431 MOESM2 ESM.docx-0-ATM ATM
Species: Homo sapiens
Database: Enrichr library Rummagene kinases
Study: PMC5331692
Set type: gene sets mined from supplementary tables of open-access papers
Resource: https://rummagene.com/

Genes (10):
- CDKN1A (cyclin dependent kinase inhibitor 1A)
- EGFR (epidermal growth factor receptor)
- FLT3 (fms related receptor tyrosine kinase 3)
- JAK3 (Janus kinase 3)
- NOTCH1 (notch receptor 1)
- PRMT5 (protein arginine methyltransferase 5)
- RELN (reelin)
- SMC1A (structural maintenance of chromosomes 1A)
- TENT5C (terminal nucleotidyltransferase 5C)
- TNFAIP3 (TNF alpha induced protein 3)
